# pyruvate dehydrogenase (acetyl-transferring) kinase activity

Organism: Saccharomyces cerevisiae S288C
Source: Gene Ontology annotations
Aspect: molecular function
Evidence codes: IBA biological aspect of ancestor; IEA electronic annotation; IMP mutant phenotype

Catalysis of the reaction: ATP + L-seryl-[pyruvate dehydrogenase E1 alpha subunit] = ADP + H+ + O-phospho-L-seryl-[pyruvate dehydrogenase E1 alpha subunit].

Genes annotated directly (2):
- PKP1 (protein kinase PKP1): enables, IMP (has input PDA1) PMID:16643908; IMP PMID:18180296; IEA; IBA
- PKP2 (protein kinase PKP2): enables, IMP PMID:18180296; IEA; IBA

Identifier: GO:0004740
Parent terms: is a protein serine/threonine kinase activity
